Gene list: TMEM102
Species: Homo sapiens
Database: Harmonizome dataset Pathway Commons Protein-Protein Interactions
Description: transmembrane protein 102.  (NCBI Entrez Gene Database, 284114)
Link: http://www.ncbi.nlm.nih.gov/gene/284114
Set type: interacting protein
Association: protein-protein associations from low-throughput or high-throughput protein-protein interaction data
Measurement: association by data aggregation

Genes (14):
- HSPA1B (heat shock protein family A (Hsp70) member 1B)
- RAB3IP (RAB3A interacting protein)
- TRAPPC1 (trafficking protein particle complex subunit 1)
- TRAPPC10 (trafficking protein particle complex subunit 10)
- TRAPPC2 (trafficking protein particle complex subunit 2)
- TRAPPC2L (trafficking protein particle complex subunit 2L)
- TRAPPC3 (trafficking protein particle complex subunit 3)
- TRAPPC4 (trafficking protein particle complex subunit 4)
- TRAPPC5 (trafficking protein particle complex subunit 5)
- TRAPPC6A (trafficking protein particle complex subunit 6A)
- TRAPPC6B (trafficking protein particle complex subunit 6B)
- TRAPPC9 (trafficking protein particle complex subunit 9)
- UBC (ubiquitin C)
- YWHAG (tyrosine 3-monooxygenase/tryptophan 5-monooxygenase activation protein gamma)
